negative regulation of cell growth involved in cardiac muscle cell development (GO:0061052)
Mus musculus, miEAA, GO Annotations mature

microRNAs (2):
mmu-miR-199a-5p, mmu-miR-199b-5p
